decreased vegetative cell population growth after short incubation in hydroxyurea
Schizosaccharomyces pombe, PomBase single-locus phenotype annotations

A cell growth phenotype in which cell population growth is decreased relative to normal after short incubation in hydroxyurea.

Identifier: FYPO:0009109
Synonyms: decreased vegetative cell population growth after acute hydroxyurea treatment
Parent terms: is a decreased vegetative cell population growth; is a increased sensitivity to chemical

Genes whose perturbation gives this phenotype (3):
- cds1 (replication checkpoint kinase cds1): cds1delta (deletion, cell growth assay) PMID:37200372
- ssb1 (DNA replication factor A subunit Ssb1): ssb1-R339H (amino_acid_mutation, Not assayed or wild type, cell growth assay) PMID:37200372; ssb1-1 (amino_acid_mutation, Not assayed or wild type, cell growth assay) PMID:37200372; rad11-D223Y (amino_acid_mutation, Not assayed or wild type, cell growth assay) PMID:37200372; 1 more
- rad3 (ATR checkpoint kinase Rad3): rad3delta (deletion, cell growth assay) PMID:37200372
